GO term: lymphocyte homeostasis
Species: Xenopus tropicalis
Database: Gene Ontology annotations
Description: The process of regulating the proliferation and elimination of lymphocytes such that the total number of lymphocytes within a whole or part of an organism is stable over time in the absence of an outside stimulus.
Identifier: GO:0002260
Parent terms: is a leukocyte homeostasis
Child terms with annotated genes: B cell homeostasis (1); T cell homeostasis (3)
Aspect: biological process
Evidence codes: IBA biological aspect of ancestor

Genes annotated directly (1):
- tnfsf13 (TNF superfamily member 13): involved in, IBA

Further genes annotated to more specific terms (3):
- ppp2r3c (protein phosphatase 2 regulatory subunit B', gamma)
- tnfrsf10b (tumor necrosis factor receptor superfamily member 10b)
- fas (Fas cell surface death receptor)
